Organism: Mus musculus
Source: Enrichr library MGI Mammalian Phenotype Level 4 2024
Set type: genes associated with a phenotype
Resource: http://www.informatics.jax.org/

Genes (353):
Abca1, Abcg5, Abcg8, Acox1, Actl6b, Acvr2a, Adad2, Adgrd1, Adrm1, Aff1, Afp, Agpat1, Akr1a1, Ambp, Anapc7, Antxr1, Antxr2, Ar, Por, Arid5b, Arnt, Ash1l, Bnc1, Atf4, Atm,
Atp7a, Atxn7, Bdnf, Bmal1, Bmi1, Bmpr1b, Brca2, Brwd1, Bsg, Bub1b, C12ORF56, C14ORF39, C1ORF146, C1ql2, Cacna2d2, Camk2g, Camsap3, Cbfa2t2, Cbs, CCDC169-SOHLH2, Ccdc180, Ccnb1ip1, Ccnb3, Ccnd2, Ccnt2,
Cd9, Cdc20, Cdc23, Cdc25b, Cdk2, Cdk4, Cdkn1b, Cdkn1c, Cebpb, Celsr1, Cep19, Cfap206, Cftr, Cga, CGB1, Chdh, Chsy3, Cks2, Clcn1, Clpp, Cpa2, Cpeb1, Crtc1, Cyp11b1, Cyp19a1,
Cyp27b1, Dact1, DAZ1, Ddr2, Dguok, Dhcr24, Dicer1, Dip2c, Dlgap5, Dmc1, Dnd1, Dnmt1, Dnmt3l, Dppa3, Dpy19l1, Dsg3, Duox2, Dusp7, Ebf2, Eda, Efr3b, Egr1, Elavl2, Elovl5, Emx1,
Enpp1, Epha1, Ercc2, Ercc6l, Esr1, Esr2, Etv5, Ewsr1, Exo1, Eya1, Fads2, Fancc, Fanci, Fancl, Fbxo43, Fetub, Fga, Fgg, Figla, Fkbp4, Foxl2, Foxn1, Foxo3, Frmd5, Fshb,
Fshr, Fzd1, Fzd4, Gabrb1, Gatm, Gcgr, Gdf9, Ghr, Gja1, Gja4, Gkn1, Gmnc, Gnrhr, Herc2, Hk1, Hmga2, Hormad1, Hoxa10, Hoxa11, Hoxa13, Hr, Hsf1, Igf2r, Il11, Il11ra1,
Il2rb, Il3, Il6st, Inha, Inhba, Insl3, Insl5, Irs2, Izumo1r, Jade1, Jag2, Kash5, Kdm1b, Kdm3b, Kdm5b, Kif18a, Kif6, Kiss1, Kiss1r, Kit, Kitl, Kmt2c, Kpna2, Kpna6, Krt8,
Lats1, Lbr, Lep, Lepr, Lfng, Lhcgr, Lhfpl2, Lhx3, Lhx8, Lhx9, Lif, Lmna, Lmx1a, Lpin1, Lrig3, Lsm14b, Mad2l2, Marf1, Mbd1, Mcidas, Mcm8, Mcm9, Mcph1, Mei1, Meikin,
Meiob, Meioc, Mir9-3, Mitf, Mlh1, Mlh3, Mmaa, Mos, MORC2, Mpz, Msh4, Msh5, Mta2, Mtcl1, Nadsyn1, Nanos3, Nbn, Ncoa6, Ndc1, Nhlh2, Nlrp14, Nlrp5, Nobox, Npc1, Npr2,
Nr5a1, Nrip1, Ntf3, Ntf5, Oca2, Olfm1, Ooep, Pabpc1l, Pabpn1l, Padi6, Pah, Pank2, Parp12, Patz1, Pax8, Pcyt1b, Pde3a, Pfkfb4, Ggt1, Pgr, Pkd1l2, Plcb1, Poc1a, Postn, Ppp1r13l,
Prdm14, PRDM7, Prkar1a, Prkra, Prl, Prl3d1, Prlr, Prop1, Psen1, Ptch1, Ptger2, Ptgs2, Pth2, Ptpn6, Ptx3, Rabl2, Rad21l, Rad50, Rad51c, Ranbp9, Rbpms2, Rdx, Rec114, Rec8, Reln,
Resf1, Rfx8, Rnf114, Rspo1, S1pr3, Samd4, Scarb1, Scube1, Setd6, SGO2, Sgpl1, Sh3pxd2b, Sharpin, Sik3, Sirt1, Smc1b, Sod1, Sohlh1, Spata22, Spdya, Spo11, Src, Sry, Stag3, Sting1,
Stk36, Sun1, Syce1, Syce2, Syce3, Sycp1, Tacr3, Taf4b, Tbccd1, Tbpl2, Tcf3, Terb1, Tex12, Tial1, Tle6, Tmco1, Tmem248, Tmprss6, Topors, Trappc2l, Trim37, Trip13, Trp73, Tshb, Tshr,
Ttpa, Ubb, Ube2a, Uhrf2, Usp14, Vangl2, Vdr, Vegfa, Vrk1, Vsx2, Wdr62, Wnt7a, Wsb2, Xrcc5, Ybx2, Ythdc2, Ythdf2, Ywhae, Zar1, Zcwpw1, Zeb1, Zfp296, Zfp36l2, Zglp1, Zp2,
Zp3, Zrsr2, Zscan21

Gene set: Female Infertility MP:0001926
